Transcription factor: EGR2 (early growth response 2)
Species: Homo sapiens
Database: ChEA3 tissue library, adipose
Content: genes co-expressed with the factor in samples of this tissue

Co-expressed genes (300):
ATF3, NR4A2, FOS, JUNB, NR4A1, EGR3, NFKBIZ, KLF4, BHLHE40, MCL1, SGK1, NR4A3, PLK3, HBEGF, IER2, FOSB, CD83, CSRNP1, C5AR1, PPP1R15A, NLRP3, DUSP1, DUSP2, SLC2A3, PLA2G7,
CD180, SOCS3, NFKBID, WDFY4, EGR1, JUN, ZFP36, GAS7, KCNJ1, TBX20, CCL4, SIK1, CD300LB, PTPRE, NCEH1, MMP19, RP11-415I12.2, CH25H, COL4A3, TM4SF19, CD68, LCP1, LHFPL2, PLEK, CD84,
CHST11, SEMA4A, PLAUR, SLC37A2, TRA2B, GPR183, PPP1R15B, DCSTAMP, IL1RN, COL4A4, GPC4, HK3, ZNF331, ARID5A, CDH19, USP2, LAPTM5, KMO, CD300C, IFI30, ITGB2, C11orf96, SAMSN1, LIPA, ITGAX,
NCKAP1L, CD86, IVNS1ABP, KCNAB2, BCL2A1, BANF1P1, SLC25A25, PIK3AP1, KLF10, SLC29A3, DOCK2, CXCL2, SLAMF9, IGSF6, ACP5, ADGRE2, TREM2, NPL, MAP3K8, SYK, CCR1, GM2A, GADD45B, RP11-293A21.2, RASGEF1B,
TNFRSF11A, CHD1, ASTL, FOSL2, PDE4B, MSR1, DHRS9, CCDC88A, ADAMTS1, SLC11A2, THEMIS2, CCL4L2, CYP27A1, KCNK13, MAT2A, MARK2P8, CCL3, FERMT3, MYC, CREM, ADA2, DNASE2B, KLF6, KCNJ5-AS1, HES1,
CORO2A, GPNMB, SLC36A1, SLC7A7, PIM1, EIF4EP1, TRIB1, C7, PTBP3, EMILIN2, MAPK13, SLAMF8, GPRC5A, LILRB4, GPR137B, H3-3B, KDM6B, KDM2B, ID2, RP11-631M6.3, TFRC, NAGA, NLRC4, NRIP3, FBP1,
SDS, HAVCR2, SERTAD1, PLEKHB2, CHSY1, CCL8, MEIKIN, IFNLR1, ARL5B, ADAMTS4, MFHAS1, JOSD1, OSM, FPR3, CH507-42P11.8, SLC26A11, CD69, CTSS, RPL3P6, PTPRJ, RP11-16E23.4, PIK3R5, FAIM2, FRMD4B, PLSCR2,
CSF1R, LRRC25, ATP1B1, DOCK3, LRRFIP1, GATA6, MS4A6E, TBC1D8, SLAMF7, DNAJB5, SNAI1, TIAM1, BTK, DOP1B, CTSB, ETF1P2, SIGLEC9, SLC45A3, RP11-288H12.3, ABCG2, SPP1, SLC15A3, UBE2CP3, ACTR3, THBD,
TPM3, UPP1, MAP3K14, TM6SF1, CD52, MS4A7, SKIL, CCL22, DLC1, MIDN, TP53BP2, TASL, SIRPA, CSGALNACT2, BACH1, JMJD1C, CYSLTR2, PPRC1, ZBTB21, ST14, ARL11, CYBB, LGMN, PI4K2A, RP11-342F17.1,
PLXNC1, C2, BMP2K, RFX2, ITGAM, MYO9B, IQGAP2, OCSTAMP, RP11-391L3.5, CYTH4, CLCF1, PDCD1, ADAMTSL2, NAMPT, NONOP2, USP36, TFEC, ELF4, PTPRO, TDRD6, PIK3CG, LETM2, SELE, CLN6, PILRA,
JARID2, IL4R, HEXB, SLC1A4, ATG7, HIVEP1, NFATC2, MYO7A, SIGLEC18P, TLR1, DUSP5, PLA2G5, CXCL16, STK10, AC013264.1, RP11-120K18.3, FGR, RPS6KA1, KLHL6, SHTN1, FKBP15, RASSF2, RNF19B, LONRF3, PTAFR,
MFSD1, RRP12, MMP7, PARVG, ITPRIP, TET3, CTSC, OSCAR, DOCK10, ATP6V0D2, ABCC5, HCK, CHST15, GLA, MS4A4A, RPS16P5, SERTAD2, TSC22D2, RAC2, LYZ, NFKB1, C3AR1, VAV3, ATP6V1B2, ATP1A1
